Antiviral Innate Immune Response (GO:0140374)
Homo sapiens, Enrichr library GO Biological Process 2026

Set type: genes annotated to a Gene Ontology biological process
Resource: http://www.geneontology.org/

Genes (75):
- AKAP1 (A-kinase anchoring protein 1)
- APOBEC3F (apolipoprotein B mRNA editing enzyme catalytic subunit 3F)
- APOBEC3G (apolipoprotein B mRNA editing enzyme catalytic subunit 3G)
- ATAD3A (ATPase family AAA domain containing 3A)
- CARD8 (caspase recruitment domain family member 8)
- CLPB (ClpB family mitochondrial disaggregase)
- CXCL10 (C-X-C motif chemokine ligand 10)
- DHX15 (DEAH-box helicase 15)
- DHX16 (DEAH-box helicase 16)
- DHX35 (DEAH-box helicase 35)
- DHX58 (DExH-box helicase 58)
- DUOX1 (dual oxidase 1)
- DUS2 (dihydrouridine synthase 2)
- EIF2AK2 (eukaryotic translation initiation factor 2 alpha kinase 2)
- IFIH1 (interferon induced with helicase C domain 1)
- IFIT1 (interferon induced protein with tetratricopeptide repeats 1)
- IFIT1B (interferon induced protein with tetratricopeptide repeats 1B)
- IFIT2 (interferon induced protein with tetratricopeptide repeats 2)
- IFIT3 (interferon induced protein with tetratricopeptide repeats 3)
- IFIT5 (interferon induced protein with tetratricopeptide repeats 5)
- IRF3 (interferon regulatory factor 3)
- MARCHF2 (membrane associated ring-CH-type finger 2)
- MAVS (mitochondrial antiviral signaling protein)
- MBL2 (mannose binding lectin 2)
- MORC3 (MORC family CW-type zinc finger 3)
- MX1 (MX dynamin like GTPase 1)
- NCK1 (NCK adaptor protein 1)
- NLRP1 (NLR family pyrin domain containing 1)
- NLRP6 (NLR family pyrin domain containing 6)
- NMB (neuromedin B)
- NMBR (neuromedin B receptor)
- OAS1 (2'-5'-oligoadenylate synthetase 1)
- OAS2 (2'-5'-oligoadenylate synthetase 2)
- OAS3 (2'-5'-oligoadenylate synthetase 3)
- OASL (2'-5'-oligoadenylate synthetase like)
- OTUD4 (OTU deubiquitinase 4)
- PBLD (phenazine biosynthesis like protein domain containing)
- PDE12 (phosphodiesterase 12)
- PHB1 (prohibitin 1)
- PHB2 (prohibitin 2)
- PRKRA (protein activator of interferon induced protein kinase EIF2AK2)
- RELA (RELA proto-oncogene, NF-kB subunit)
- RIGI (RNA sensor RIG-I)
- RNF135 (ring finger protein 135)
- RPSA (ribosomal protein SA)
- SENP7 (SUMO specific peptidase 7)
- SERINC3 (serine incorporator 3)
- SERINC5 (serine incorporator 5)
- SMARCA5 (SNF2 related chromatin remodeling ATPase 5)
- STING1 (stimulator of interferon response cGAMP interactor 1)
- TBK1 (TANK binding kinase 1)
- TMEM120A (transmembrane protein 120A)
- TNF (tumor necrosis factor)
- TRAF3 (TNF receptor associated factor 3)
- TRAF3IP3 (TRAF3 interacting protein 3)
- TRAF6 (TNF receptor associated factor 6)
- TRIM21 (tripartite motif containing 21)
- TRIM25 (tripartite motif containing 25)
- TRIM27 (tripartite motif containing 27)
- TRIM31 (tripartite motif containing 31)
- TRIM6 (tripartite motif containing 6)
- TRIM65 (tripartite motif containing 65)
- TRIM7 (tripartite motif containing 7)
- UAP1 (UDP-N-acetylglucosamine pyrophosphorylase 1)
- UBE2N (ubiquitin conjugating enzyme E2 N)
- UBE2W (ubiquitin conjugating enzyme E2 W)
- UBL7 (ubiquitin like 7)
- USP18 (ubiquitin specific peptidase 18)
- USP20 (ubiquitin specific peptidase 20)
- USP44 (ubiquitin specific peptidase 44)
- USP7 (ubiquitin specific peptidase 7)
- ZBP1 (Z-DNA binding protein 1)
- ZDHHC1 (zDHHC palmitoyltransferase 1)
- ZDHHC11 (zDHHC palmitoyltransferase 11)
- ZDHHC11B (zDHHC palmitoyltransferase 11B (putative))
